TG(16:1(9Z)/20:2n6/18:1(11Z))
Homo sapiens, Harmonizome dataset HMDB Metabolites of Enzymes

Link: http://www.hmdb.ca/metabolites/HMDB48788
Set type: metabolite
Association: protein-metabolite associations by manual literature curation
Measurement: association by literature curation

Genes (34):
- APOA1 (apolipoprotein A1)
- APOA4 (apolipoprotein A4)
- APOA5 (apolipoprotein A5)
- APOB (apolipoprotein B)
- APOC3 (apolipoprotein C3)
- APOE (apolipoprotein E)
- CD36 (CD36 molecule (CD36 blood group))
- CEL (carboxyl ester lipase)
- CES1 (carboxylesterase 1)
- CETP (cholesteryl ester transfer protein)
- CPT1A (carnitine palmitoyltransferase 1A)
- CPT1B (carnitine palmitoyltransferase 1B)
- CPT2 (carnitine palmitoyltransferase 2)
- DGAT1 (diacylglycerol O-acyltransferase 1)
- DGAT2 (diacylglycerol O-acyltransferase 2)
- LIPA (lipase A, lysosomal acid type)
- LIPC (lipase C, hepatic type)
- LIPE (lipase E, hormone sensitive type)
- LIPF (lipase F, gastric type)
- LIPG (lipase G, endothelial type)
- LPL (lipoprotein lipase)
- MGLL (monoglyceride lipase)
- MOGAT1 (monoacylglycerol O-acyltransferase 1)
- MOGAT2 (monoacylglycerol O-acyltransferase 2)
- MOGAT3 (monoacylglycerol O-acyltransferase 3)
- MTTP (microsomal triglyceride transfer protein)
- P4HB (prolyl 4-hydroxylase subunit beta)
- PLB1 (phospholipase B1)
- PNLIP (pancreatic lipase)
- PNLIPRP1 (pancreatic lipase related protein 1)
- PNLIPRP2 (pancreatic lipase related protein 2 (gene/pseudogene))
- PNPLA3 (patatin like domain 3, 1-acylglycerol-3-phosphate O-acyltransferase)
- PNPLA4 (patatin like domain 4, phospholipase and triacylglycerol lipase)
- SLC27A1 (solute carrier family 27 member 1)
